Organism: Homo sapiens
Source: ChEA3 tissue library, hematopoietic
Content: genes co-expressed with the factor in samples of this tissue

Co-expressed genes (300):
SEPTIN7P4, RP11-671M22.4, HIGD1AP12, AMD1P3, RP11-369G6.2, RP11-251G23.2, GOLGA2P5, GPX5, POU5F1P5, MTMR3, SS18L1, RP11-158D2.1, AC009518.2, AC019181.3, CH507-9B2.1, AL022578.1, CTD-2302A16.2, RP11-61G24.1, RP11-496I2.4, OR9G1, BSNDP3, AC092421.1, RP11-360K13.2, CTD-2542C24.9, CYP4F9P,
PAICSP7, OR2AT2P, OMG, KRT18P13, RP11-438P9.1, RP11-144O23.8, RP11-402G3.3, RBMX2P5, UBE2Q2P6, SEPHS1P7, VSX2, RAD1P2, NECAP1P2, POU2AF3, TAF13P2, FNDC7, BAK1P2, USP9YP14, DOHH, RPL12P9, RP11-475I24.1, LRRC72, IFIT6P, AC009948.7, NEK4,
AC008834.2, KB-1592A4.16, RP11-315D13.1, DUXAP8, RP11-539D10.2, RP3-431C21.1, AC005838.2, TRIM77BP, RP11-560O20.1, RP11-111A24.2, SETP4, SLC27A3, SPIN2B, MDM2, RNPEP, TRRAP, AGPS-DT, IGHD2-15, AC127070.1, RP11-597A11.3, RP11-34P1.1, CLPP, RP11-158M2.6, PRPF38AP2, DUSP28,
AC006427.2, MAGEL2, IMPA1P1, AC007237.2, RPL7P28, SNX32, LMX1A, CNTNAP3P1, SEPHS1P1, NXT2, RP13-685P2.8, RP11-467P22.5, SPO11, RP11-551G24.2, PSAT1P2, BP-21201H5.1, ZNF142, STK38, ITGA10, C2orf76, ATP6V1G1P6, IRAG1, WWOX, RAD51, KRT8P22,
RIIAD1, CCNH, RPS26P55, BPIFB5P, GRIN2C, TP53TG3GP, LSM3P4, RPL7L1P12, RP13-213K19.1, RIC8A, APBA2, GPS2P1, UEVLD, BRD7P4, PCK2, RP11-598D12.4, RP11-986E7.2, OR7E1P, RP1-179N16.3, RP11-585F1.6, AC092798.2, ZNF644, CTD-2369P2.10, RP11-286H14.1, B4GAT1,
TRIM14, RAB1B, PTGES3P3, BOP1, PTDSS2, C19orf44, DGAT2L7P, SFXN5, RP11-380G5.3, AC009474.1, LRRC37B, RP11-764I5.1, AC139143.2, CPT2, ZNF280D, RP11-382A20.3, DDX10P2, LGSN, AC090286.2, GFM2, RP11-382N13.3, ATP5F1AP8, HMGB1P16, RP11-699A7.1, UBA52P7,
METRN, WDR75, USP9YP28, BIRC2, RPL27AP8, ADARB1, SEPHS1P4, CTD-2045M21.1, RP1-13D10.5, ZNF229, RPL21P42, HMGN2P23, NPM1P45, CEP63, ZNF211, TUBGCP6, RP11-7F18.1, RPL12P40, BAK1P1, STARD9, RP11-613M10.9, ATP5F1AP7, BTG3, TMEM9B, HLA-DOA,
CCDC180, DDX11, IARS2P1, ZNF721, CPSF4, SLCO4A1, RP11-263K4.1, CTD-2509G16.1, ARHGAP8, AC124914.3, SELENOF, PHF19, SUPT20HL1, ASB11, GS1-184P14.2, GPD1L, TM4SF1, BCAP31P1, SPDYE7P, CH17-472G23.2, RPL17P22, CHRNA7, HNRNPCP6, DMPK, RPL5P34,
AC138645.2, SEC16A, CLLU1, CDIN1, RP5-996D20.3, ATAD2, RP5-972B16.2, UBE2Q2P12, ADAM30, APTX, TNPO2, HTR2A, BPNT1, COPB1, SLC10A5P1, TIGD4, MKRN2OS, ABHD18, PSEN1, HROB, TJP3, LEAP2, IPO8P1, RREB1, RP11-46I1.2,
EIF3LP1, RBM44, RP11-38O14.6, CTC-441N14.4, CASQ2, CHCHD2P3, RPL21P103, ALYREF, PPFIBP1, ALDH16A1, G6PC3, CEMP1, ZP4, MPPED2, OR6R2P, OR7E125P, RPL21P134, CALCB, WFDC9, CARD6, BDP1, RPS2P1, RP3-401D24.1, SAMD4B, ASAP2,
RP11-24C14.1, TNNI2, KIRREL3, PROB1, LGMNP1, SH3GL3, CPEB3, MIDEAS, RP11-259F16.3, AC078899.1, AC018865.5, EPM2A, PUM2, RPL31P63, RPL23AP10, AKAP8, RPS3AP40, AC068724.1, PRDX3P2, HADHAP1, OR7D4, SLC23A2, RMI2, RP11-753E22.3, SAA2,
RP11-531F16.3, SDAD1P2, RABEPK, GPR156, MAML3, INSL4, DYNLT2, FASN, RPS4XP1, PROC, MEMO1P1, SLC25A33, AL365202.1, TES, IL17D, C2orf69P4, WSB2, ETV3, RP3-452M16.1, RPA2P3, KCNMB1, SSNA1, ZNF839, NUCLEOLINP1, RPL17P37

Transcription factor: FOXK2 (forkhead box K2)
